abnormality of the intrinsic pathway
Homo sapiens, Harmonizome dataset HPO Gene-Disease Associations

An abnormality of the intrinsic pathway (also known as the contact activation pathway) of the coagulation cascade. (Human Phenotype Ontology, HP_0010989)

Link: http://compbio.charite.de/hpoweb/showterm?id=HP:0010989
Set type: phenotype
Association: gene-phenotype associations by mapping disease genes to disease phenotypes
Measurement: association by data aggregation

Genes (14):
F11 F12 GGCX VKORC1 PMM2 LMAN1 MPI MGAT2 F8 VWF MCFD2 PTPN11 ALG6 F9
